spine apparatus assembly
Gallus gallus, Gene Ontology annotations

The aggregation, arrangement and bonding together of a set of components to form a spine apparatus.

Identifier: GO:1905355
Synonyms: spine apparatus formation
Parent terms: is a organelle assembly
Aspect: biological process
Evidence codes: IBA biological aspect of ancestor; IEA electronic annotation

Genes annotated directly (1):
- SYNPO (synaptopodin): involved in, IBA; IEA
